Organism: Rattus norvegicus
Source: Gene Ontology annotations
Aspect: molecular function
Evidence codes: IBA biological aspect of ancestor; IDA direct assay; IEA electronic annotation; ISO sequence orthology; ISS sequence or structural similarity

Genes annotated directly (4):
- Msrb1 (methionine sulfoxide reductase B1): enables, IEA; ISS; IBA; ISO
- Msrb2 (methionine sulfoxide reductase B2): enables, IEA; ISS; IBA; ISO
- Msrb3 (methionine sulfoxide reductase B3): enables, IEA; ISO
- Txn2 (thioredoxin 2): contributes to, IDA PMID:18452709

GO term: peptide-methionine (R)-S-oxide reductase activity
Catalysis of the reaction: L-methionyl-[protein] + [thioredoxin]-disulfide + H2O = L-methionyl-(R)-S-oxide-[protein] + [thioredoxin]-dithiol.
Identifier: GO:0033743
Synonyms: protein-methionine-R-oxide reductase activity
Parent terms: is a oxidoreductase activity, acting on a sulfur group of donors, disulfide as acceptor; is a catalytic activity, acting on a protein
